Phenotype: resistance to copper
Species: Schizosaccharomyces pombe
Database: PomBase single-locus phenotype annotations
Description: An increased chemical resistance phenotype observed in the vegetative growth phase of the life cycle in which cells grow in the presence of a higher concentration of copper ions than normal.
Identifier: FYPO:0004135
Synonyms: resistance to copper during vegetative growth; resistance to copper ion; resistance to copper ions; resistant to copper
Parent terms: is a increased resistance to chemical during vegetative growth

Genes whose perturbation gives this phenotype (1):
- ggt1 (gamma-glutamyltranspeptidase Ggt1): ggt1+ (wild_type, Overexpression, cell growth assay) PMID:15052323
